GOBP_POSITIVE_REGULATION_OF_MEMBRANE_PROTEIN_ECTODOMAIN_PROTEOLYSIS
Homo sapiens, MSigDB 2026.2.Hs, GO biological process

positive regulation of membrane protein ectodomain proteolysis

Exact source: GO:0051044

Members (15):
ADAM8 ADAM9 ADRA2A APOE APP FURIN IFNG IL1B NRDC PACSIN3 SH3D19 SNX33 SNX9 TNF TNFRSF1B
